Organism: Mus musculus
Source: Rat Genome Database disease ontology annotations
Further genes annotated only to more specific terms: 7435
Evidence codes: EXP inferred from experiment; IAGP association of genotype and phenotype; IDA direct assay; IEP expression pattern; IGI genetic interaction; IMP mutant phenotype; ISO sequence orthology

Genes annotated directly (147):
- Ednra (endothelin receptor type A): severity, ISO PMID:20028935
- Nkx2-1 (NK2 homeobox 1): ISO from CTD PMID:16863852
- Rhob (ras homolog family member B): ISO from ClinVar PMID:25741868
- Prkdc (protein kinase, DNA activated, catalytic polypeptide): ISO from CTD PMID:17200189
- Pdgfra (platelet derived growth factor receptor, alpha polypeptide): ISO from CTD PMID:20920717
- Ccl2 (C-C motif chemokine ligand 2): ISO PMID:17304115; ISO PMID:19515386
- Il1rl1 (interleukin 1 receptor-like 1): disease progression, ISO PMID:18794051
- Pthlh (parathyroid hormone-like peptide): ISO from CTD PMID:20857298
- Sftpc (surfactant associated protein C): IGI PMID:11796659; ISO PMID:11207353; ISO PMID:16910460; 1 more
- C3ar1 (complement component 3a receptor 1): IEP PMID:17544263; IMP PMID:21421909
- Igf1r (insulin-like growth factor I receptor): ISO from CTD PMID:20620343
- Il18r1 (interleukin 18 receptor 1): IMP PMID:19265174
- Vars2 (valyl-tRNA synthetase 2, mitochondrial): ISO from ClinVar PMID:25741868
- Ldhc (lactate dehydrogenase C): ISO from CTD PMID:21602193
- A2m (alpha-2-macroglobulin): ISO from CTD PMID:2475424
- Spry2 (sprouty RTK signaling antagonist 2): ISO from CTD PMID:24210189
- Adora1 (adenosine A1 receptor): IMP PMID:20729330; ISO PMID:18307414
- Il1b (interleukin 1 beta): IEP PMID:19941004; IEP PMID:9641262; ISO PMID:19843795; 2 more | susceptibility, ISO PMID:17584583
- Pdgfa (platelet derived growth factor, alpha): ISO from CTD PMID:20920717
- Alx4 (aristaless-like homeobox 4): ISO from ClinVar PMID:19692347
- Serpine1 (serine (or cysteine) peptidase inhibitor, clade E, member 1): ISO PMID:19855955; ISO PMID:20110652 | severity, ISO PMID:12730079
- Itgb3 (integrin beta 3): IMP PMID:19272161
- Defb3 (defensin beta 3): ISO PMID:9843998
- Ccr2 (C-C motif chemokine receptor 2): IMP PMID:17222215; IMP PMID:20152938; ISO PMID:19733456
- Muc1 (mucin 1, transmembrane): ISO PMID:15526815 | severity, ISO PMID:10931429
- Casp1 (caspase 1): IMP PMID:17278232; IMP PMID:19265174
- Cftr (CF transmembrane conductance regulator): ISO from ClinVar PMID:10077727; ISO PMID:16678503; ISO PMID:7521937 | disease progression, ISO PMID:19952026 | onset, ISO PMID:8535440 | severity, ISO PMID:1381442; ISO PMID:19843100; ISO PMID:7539891
- Mpo (myeloperoxidase): ISO PMID:19483113; ISO from CTD PMID:23451061
- Kit (Kit proto-oncogene receptor tyrosine kinase): ISO from CTD PMID:21471107
- Irx3 (Iroquois related homeobox 3): ISO from CTD PMID:21238641
- Crhr2 (corticotropin releasing hormone receptor 2): ISO from CTD PMID:16855006
- Ifng (interferon gamma): ISO PMID:24292748
- Chd7 (chromodomain helicase DNA binding protein 7): ISO from ClinVar PMID:18505430
- Inpp5e (inositol polyphosphate-5-phosphatase E): ISO from ClinVar PMID:15786477
- Pcsk5 (proprotein convertase subtilisin/kexin type 5): ISO from CTD PMID:18519639
- Gstt1 (glutathione S-transferase, theta 1): ISO PMID:11477481
- Polr3a (polymerase (RNA) III (DNA directed) polypeptide A): ISO from ClinVar PMID:25741868
- Dsp (desmoplakin): ISO from ClinVar PMID:25741868
- Cat (catalase): IEP PMID:21190578; IMP PMID:19151196; ISO PMID:18793622; 3 more
- Irx2 (Iroquois homeobox 2): ISO from CTD PMID:21238641
- Adrb2 (adrenergic receptor, beta 2): ISO from CTD PMID:11436944
- Il6 (interleukin 6): IDA PMID:20845074; IEP PMID:20639460; IEP PMID:20683250; 2 more | severity, ISO PMID:20818231
- Csf3 (colony stimulating factor 3 (granulocyte)): ISO PMID:21155037; ISO PMID:9374735
- Tlr4 (toll-like receptor 4): IEP PMID:18827744; IMP PMID:15731076; IMP PMID:19201771; 3 more
- Aff4 (AF4/FMR2 family, member 4): ISO from CTD PMID:25730767
- Hc (hemolytic complement): IAGP PMID:11292607; IAGP PMID:3985125
- Irx5 (Iroquois homeobox 5): ISO from CTD PMID:21238641
- Stra6 (stimulated by retinoic acid gene 6): ISO from CTD PMID:17273977
- Foxa2 (forkhead box A2): ISO from CTD PMID:16863852
- Dnah11 (dynein, axonemal, heavy chain 11): ISO from ClinVar PMID:25741868
- Adgre5 (adhesion G protein-coupled receptor E5): ISO from CTD PMID:21602193
- Ccl5 (C-C motif chemokine ligand 5): ISO PMID:17304115
- Clec4e (C-type lectin domain family 4, member e): ISO from CTD PMID:21602193
- Il15 (interleukin 15): ISO PMID:17784951
- Irf1 (interferon regulatory factor 1): ISO PMID:11880315
- Gsto1 (glutathione S-transferase omega 1): ISO from CTD PMID:22293942
- Sftpd (surfactant associated protein D): IMP PMID:20639460; ISO PMID:17616020; ISO PMID:17974096 | disease progression, ISO PMID:20435656
- Ear1 (eosinophil-associated, ribonuclease A family, member 1): ISO PMID:25747867
- Gstm1 (glutathione S-transferase, mu 1): susceptibility, ISO PMID:15928955
- Il13 (interleukin 13): IMP PMID:17404281; ISO PMID:20716936; ISO from CTD PMID:22355542; 1 more
- Tgfb1 (transforming growth factor, beta 1): ISO from CTD PMID:11472967; ISO PMID:18424453; ISO PMID:19639047; 1 more | severity, ISO PMID:19466271
- Insr (insulin receptor): ISO from CTD PMID:20438933
- Tlr2 (toll-like receptor 2): ISO PMID:16286274; ISO PMID:18602432; ISO PMID:19956717; 1 more
- Igf1 (insulin-like growth factor 1): ISO PMID:37731513
- Cyp2e1 (cytochrome P450, family 2, subfamily e, polypeptide 1): IDA PMID:8667236
- Nos3 (nitric oxide synthase 3, endothelial cell): IDA PMID:20497690; IMP PMID:20453164; ISO PMID:21056587
- Sting1 (stimulator of interferon response cGAMP interactor 1): ISO from ClinVar PMID:25741868
- Plaa (phospholipase A2, activating protein): ISO from ClinVar PMID:16199547
- Hars1 (histidyl-tRNA synthetase 1): ISO from CTD PMID:23256773
- Nqo1 (NAD(P)H dehydrogenase, quinone 1): susceptibility, ISO PMID:19017358
- Upf3b (UPF3 regulator of nonsense transcripts homolog B (yeast)): ISO from ClinVar PMID:16199547
- Scgb1a1 (secretoglobin, family 1A, member 1): ISO from CTD PMID:16052892
- Igf2r (insulin-like growth factor 2 receptor): ISO from CTD PMID:20620343
- C3 (complement component 3): IMP PMID:21421909
- Nr3c1 (nuclear receptor subfamily 3, group C, member 1): ISO PMID:17467318 | disease progression, ISO PMID:18047640
- Scnn1b (sodium channel, nonvoltage-gated 1 beta): ISO from CTD PMID:16207733
- Ugp2 (UDP-glucose pyrophosphorylase 2): ISO from ClinVar PMID:25741868
- Tnc (tenascin C): IGI PMID:16690978; IMP PMID:20833777
- Col5a2 (collagen, type V, alpha 2): ISO PMID:37731513
- F2rl1 (F2R like trypsin receptor 1): ISO PMID:19766246
- Ada (adenosine deaminase): ISO PMID:18561952
- Abca3 (ATP-binding cassette, sub-family A member 3): ISO from ClinVar PMID:19220077 | severity, ISO PMID:24871971
- Tnfrsf13b (tumor necrosis factor receptor superfamily, member 13b): ISO from ClinVar PMID:16007086
- Apex1 (apurinic/apyrimidinic endonuclease 1): ISO PMID:17280489
- Bdkrb2 (bradykinin receptor, beta 2): ISO PMID:10702448
- Pira2 (paired-Ig-like receptor A2): EXP from CTD PMID:21602193
- Ace2 (angiotensin converting enzyme 2): ISO PMID:20465954
- Actr2 (actin related protein 2): ISO PMID:37731513
- Gsn (gelsolin): ISO PMID:2829631
- Mmp8 (matrix metallopeptidase 8): ISO from CTD PMID:21602193
- Adora2a (adenosine A2a receptor): IDA PMID:17617618; ISO PMID:16484904; ISO PMID:19487932
- Il18 (interleukin 18): IDA PMID:19197224; IMP PMID:19265174; ISO PMID:19265174; 1 more
- Camk2b (calcium/calmodulin-dependent protein kinase II, beta): ISO from ClinVar
- Magel2 (MAGE family member L2): ISO from ClinVar PMID:25473036
- Crispld2 (cysteine-rich secretory protein LCCL domain containing 2): ISO from CTD PMID:21069352
- Nfe2l2 (nuclear factor, erythroid derived 2, like 2): IMP PMID:19176347; ISO from CTD PMID:39038764
- Gstp1 (glutathione S-transferase, pi 1): ISO PMID:18962899
- Cxcl1 (C-X-C motif chemokine ligand 1): IEP PMID:19056659; IEP PMID:19558673; IEP PMID:19590302; 6 more
- Mmp9 (matrix metallopeptidase 9): IMP PMID:18223162; ISO PMID:19494493; ISO PMID:19545667; 1 more
- Clec4d (C-type lectin domain family 4, member d): ISO from CTD PMID:21602193
- Scnn1a (sodium channel, nonvoltage-gated 1 alpha): ISO from CTD PMID:15077107
- Ccn2 (cellular communication network factor 2): ISO from CTD PMID:20939759
- Ctla4 (cytotoxic T-lymphocyte-associated protein 4): IMP PMID:20385880
- Gpx3 (glutathione peroxidase 3): ISO PMID:16049373
- Cxcr2 (C-X-C motif chemokine receptor 2): IMP PMID:21330942
- Il2 (interleukin 2): ISO PMID:24292748
- Tnf (tumor necrosis factor): IEP PMID:12745880; IMP PMID:12377989; ISO PMID:10455887; 4 more
- Nos2 (nitric oxide synthase 2, inducible): IDA PMID:20497690; ISO PMID:11258566; ISO PMID:17324147; 2 more
- Defb1 (defensin beta 1): disease progression, ISO PMID:15463886 | severity, ISO PMID:21077791
- Adra2b (adrenergic receptor, alpha 2b): ISO from CTD PMID:20729197
- Cd14 (CD14 antigen): IEP PMID:18235097; IMP PMID:15731076; IMP PMID:19201771
- Sftpa1 (surfactant associated protein A1): ISO PMID:16429424; ISO PMID:17616020; ISO PMID:9230741; 1 more
- Sftpb (surfactant associated protein B): IGI PMID:16309574; ISO PMID:16042774; ISO PMID:16274485; 4 more
- Sod2 (superoxide dismutase 2, mitochondrial): ISO from CTD PMID:8063194
- Mif (macrophage migration inhibitory factor (glycosylation-inhibiting factor)): IEP PMID:17585860; IMP PMID:16574946; ISO PMID:17585860; 1 more
- Ptgs2 (prostaglandin-endoperoxide synthase 2): ISO from CTD PMID:19084589
- Cxcl2 (C-X-C motif chemokine ligand 2): IEP PMID:19558673; IEP PMID:19794970; IEP PMID:21301926; 6 more
- Il9 (interleukin 9): IMP PMID:15632004
- Copa (coatomer protein complex subunit alpha): ISO from ClinVar PMID:25741868
- Cx3cl1 (C-X3-C motif chemokine ligand 1): ISO PMID:17302066
- Irx1 (Iroquois homeobox 1): ISO from CTD PMID:21238641
- Alox5 (arachidonate 5-lipoxygenase): IMP PMID:15894604; IMP PMID:17118201
- Bst1 (bone marrow stromal cell antigen 1): ISO from CTD PMID:21602193
- Setd5 (SET domain containing 5): ISO from ClinVar PMID:25741868
- Il4ra (interleukin 4 receptor, alpha): IMP PMID:20861354
- C5ar1 (complement component 5a receptor 1): IEP PMID:17544263; IMP PMID:11292607; IMP PMID:21421909
- Cntn2 (contactin 2): ISO PMID:24292748
- Lep (leptin): IDA PMID:17589942
- Cysltr1 (cysteinyl leukotriene receptor 1): IMP PMID:11325876
- Defb4 (defensin beta 4): ISO PMID:9843998
- Arid1a (AT-rich interaction domain 1A): ISO from ClinVar PMID:25741868
- Klf2: ISO from CTD PMID:21053160
- Il1a (interleukin 1 alpha): IEP PMID:12377989; IEP PMID:12745880; ISO PMID:11917281
- Mefv (Mediterranean fever): ISO PMID:12746942
- Egr1 (early growth response 1): IEP PMID:18356564; IMP PMID:20110555; ISO PMID:12816737
- Ucn3 (urocortin 3): ISO from CTD PMID:16855006
- Zfx (zinc finger protein X-linked): ISO from ClinVar PMID:25741868
- Egfr (epidermal growth factor receptor): ISO PMID:9700116
- Vegfa (vascular endothelial growth factor A): ISO from CTD PMID:23618901
- Agtr1a (angiotensin II receptor, type 1a): IEP PMID:20723410
- Ace (angiotensin I converting enzyme): IAGP PMID:20723410; IEP PMID:20004673; ISO from CTD PMID:18702808; 2 more
- Hmox1 (heme oxygenase 1): IMP PMID:16309574; IMP PMID:17264168; ISO PMID:19024100; 2 more
- Hif1a (hypoxia inducible factor 1, alpha subunit): ISO from CTD PMID:20152896
- Il10 (interleukin 10): ISO PMID:19386070; ISO PMID:20622590; ISO PMID:20663303; 1 more
- Chi3l1 (chitinase 3 like 1): IMP PMID:20558631
- Pth1r (parathyroid hormone 1 receptor): ISO from CTD PMID:20857298
- Nat2 (N-acetyltransferase 2 (arylamine N-acetyltransferase)): ISO PMID:8961976

Disease: lung disease
A lower respiratory tract disease in which the function of the lungs is adversely affected by narrowing or blockage of the airways resulting in poor air flow, a loss of elasticity in the lungs that produces a decrease in the total volume of air that the lungs are able to hold, and clotting, scarring, or inflammation of the blood vessels that affect the ability of the lungs to take up oxygen and to release carbon dioxide.
Identifier: DOID:850
Synonyms: LUNG DISEASE, NON-SPECIFIC; lung diseases; Pulmonary Disease; pulmonary diseases
Parent terms: is a lower respiratory tract disease
Child terms with annotated genes: immunodeficiency 107 (1); immunodeficiency 131 (1); syndromic microphthalmia 9 (6); respiratory failure (395); pulmonary alveolar microlithiasis (1); pulmonary alveolar proteinosis (17); alveolar echinococcosis (5); paracoccidioidomycosis (13); newborn respiratory distress syndrome (101); cystic fibrosis (105); cystic echinococcosis (6); acute chest syndrome (7); obstructive lung disease (801); middle lobe syndrome (1); bronchiolitis (86); pulmonary tuberculosis (105); interstitial lung disease (443); lymphangioleiomyomatosis (19); pulmonary plasma cell granuloma (2); scimitar syndrome (7); pneumonia (289); pulmonary artery disease (51); pulmonary hypertension (326); hepatopulmonary syndrome (9); Lung Agenesis (30); Lung Injury (334); Lung Damage, Immunodeficiency and Chromosome Breakage Syndrome (1); Pulmonary Hemorrhage (4); Parasitic Lung Diseases (2); Hemoptysis (1); Pulmonary Atelectasis (4); Lung Neoplasms (6817); Fungal Lung Diseases (62); Congenital Pulmonary Lymphangiectasia (1); CHOPS Syndrome (1); Cystic Disease of Lung (1); 46,XX Sex Reversal with Dysgenesis of Kidneys, Adrenals, and Lungs (1); Bacterial Lung Diseases (165); pulmonary eosinophilia (23); toxocariasis (3)
